Organism: Homo sapiens
Source: ChEA3 tissue library, lymphatic
Content: genes co-expressed with the factor in samples of this tissue

Co-expressed genes (300):
UGT1A4, SLC17A4, GLTPD2, FTCD, ETNPPL, TM4SF5, APOA1, ANGPTL8, TDO2, BAAT, CPB2, ADH1A, ZMYND15, PIPOX, TFR2, ASGR1, APOC4-APOC2, F11, PRODH2, FGL1, SLC6A13, CALCA, AS3MT, MT1P3, APOH,
SLC17A1, SLC25A10, TAFA5, APOA5, ANGPTL3, AC005077.14, F2, VIL1, UGT1A1, AMBP, CYP8B1, PLG, APOC3, ZNF444P1, ASGR2, MLXIPL, HAO1, SLC67A1, GYS2, CCT8P1, ITIH1, PROZ, MT1G, F12, SAA4,
C8G, FOXA3, ANG, ADH4, FMO5, C3P1, RBP4, PLPPR1, LINC03041, A1BG, F9, UGT1A3, KNG1, SLC25A15, AFM, AADAC, PGLYRP2, AC007326.12, ADH1C, CLDN2, SLCO1B1, NRTN, GUCA2B, REEP6, AC007325.4,
GPRC5C, F13B, ORM2, GATA4, CES2, ABCG5, C8A, CES1, BHMT, LDHD, NKX1-2, TRIM15, G6PC1, ALDOB, SLC17A3, POR, C9orf57, RP11-35N6.6, APOC1, APOC1P1, AGXT2, HABP2, GSTA1, SMLR1, ACSM2A,
GOLT1A, AKR1C4, RP11-740C1.2, MTTP, HGFAC, GOT1, ECHS1, TTR, UGT1A9, HPX, CYP2C18, CYP4F11, RPSAP64, SLC1A2, PON3, SERPINC1, GC, CCL15, MASP1, RP11-405A12.1, TST, MST1P2, DAO, ABCG8, A1CF,
SLC33A2, KLKB1, SLC38A3, UGT2B10, SCGN, SLC51B, SLC2A2, AGT, ACSM2B, APOC2, ARID3C, APOC4, AZGP1, AKR1B10, RP11-255M6.1, STARD10, HRG, SLC43A1, APOA2, HNF1A, NR0B2, RIPPLY1, AC009963.3, CPN2, ANXA10,
F7, GADD45G, SERPINA4, RP11-736N17.9, C4BPB, MAT1A, PRDX4, BTBD16, RTP3, FMO3, NAT8, SLC27A5, GCKR, C2, APCS, ACOX2, PCK1, PXMP2, GJB1, WDR13, TAT, AC007325.2, AC007326.9, PLIN5, MUC13,
RP11-404G16.2, FGFR4, GPR37, ABCC2, PPARGC1A, CHST13, SLC2A9, GAMT, MPST, UGT2B4, CAMSAP3, ARG1, ORM1, FN3K, PKLR, FXYD2, PROC, MASP2, KRT16P2, IHH, TM7SF2, APOB, ZNF511-PRAP1, CLRN3, CXCL16,
RGN, ACY1, C4B, SERPINA6, CPN1, FAM47E-STBD1, TM6SF2, FGA, ARSL, SERPINA7, SLCO1B3, HPN, ASL, CHRDL2, ALB, LRRC73, CYP4F2, LRG1, HGD, RNF208, MST1L, CFB, DDX43P3, CTB-50L17.14, ATP2B2,
RAP2CP1, AGXT, CFHR4, DGCR6, CNTFR, CRAT, ATOH7, RAB17, KRT16P1, DCDC2, AGA, RP11-299H22.4, RNF128, HMGCL, SLC6A12, SDSL, ITIH2, GDF15, CISD3, GSTA2, MTND4P19, GSTA7P, DCXR, SLC16A11, CYP4F3,
ERICH5, ENDOG, OPRPN, SHBG, STPG3, ITIH4, LECT2, FETUB, KRT16P3, CDC42EP1, ACMSD, ASS1, PAH, C1QL1, AHSG, CYP2E1, MMP15, LYPD1, SERPINA11, TCEA3, UGT1A6, VTN, RP11-400G3.5, NAGLU, C2orf72,
CYP17A1, FNDC4, AFP, ACADS, TESC, MST1, SDC1, PAK3, GLYCTK, PRAP1, ISOC2, TF, SLC27A2, RBPMS2, PRODH, ARHGEF16, NR1H4, CES5A, AKR7A3, ASPG, SERINC2, RPL17P11, RP11-618I10.2, COMTD1, TTPA

Transcription factor: PDX1 (pancreatic and duodenal homeobox 1)
